regulation of B cell differentiation
Macaca mulatta, Gene Ontology annotations

Any process that modulates the frequency, rate or extent of B cell differentiation.

Identifier: GO:0045577
Synonyms: regulation of B lymphocyte differentiation; regulation of B-cell differentiation; regulation of B-lymphocyte differentiation
Parent terms: is a regulation of lymphocyte differentiation; is a regulation of B cell activation
Regulates: regulates B cell differentiation
Child terms with annotated genes: negative regulation of B cell differentiation (1); positive regulation of B cell differentiation (10); regulation of plasma cell differentiation (2)
Aspect: biological process
Evidence codes: IEA electronic annotation

Genes annotated directly: involved in, IEA (6):
NFAM1 TLR9 IKZF3 ZFP36L2 ZFP36L1 FCRL3

Further genes annotated to more specific terms (11):
PCID2, SYK, MMP14, DDRGK1, NCKAP1L, SFRP1, INPP5D, TAPBPL, XBP1, ATP11C, SPI1
